# DLX5 (distal-less homeobox 5)

Organism: Homo sapiens
Source: ChEA3, ARCHS4 co-expression library
Content: the 300 genes whose expression follows the factor's most closely across public RNA-seq samples

Co-expressed genes (300):
DLX2 DLX6 DLX1 MLLT11 SLC32A1 ATAT1 GAD1 SP9 TUBB3 SOX11 LHX6 CRMP1 FNBP1L JPT1 NRXN3 PFN2 GSTA4 NKX2-1 DPYSL5 TUBA1A TUBB2B ARL4D YWHAQ NREP LHX8
TAGLN3 PDZRN4 GNG2 SOX4 USP11 MAGED4B FXYD6 TUBB2A PCDHB2 PAFAH1B3 MAGED4 ACTL6B HSDL1 STMN1 MACROH2A2 INA KLHL7 NXPH1 RTN3 VSTM2A MARCHF6 MAGED1 BLCAP RTN1 TRIM36
FAM110B FEZ1 ARX PJA1 HDAC2 TERF2IP SSBP2 RND3 ZNF536 SOX6 FOXG1 PNMA1 REEP1 WSB1 ELAVL4 MAGEL2 WNT7A MAPK8 PDE1A WDR47 PLS3 ATXN7L3B BRD3 TUBB2BP1 ST8SIA2
MAP2 PAK5 NOL4L TMEM35A ANKRD46 BTF3L4 PIK3R3 NAP1L3 MRFAP1L1 ZNF821 TPGS2 DLL1 TCF4 GDAP1L1 MAPK10 DBN1 DYNC1I2 CEP170 RCN2 POU3F4 CTNNA2 CD200 CRB1 SLC16A14 SMARCE1
NUDT11 RBFOX2 IP6K2 PPP2R1A PKIA EPHA5 TMSB15A GALNT14 LRRC40 DDX5 ZC2HC1A KDM5B KLC1 CDH2 ERV3-1 NOL4 CXADR ZNF300 H3-3B RBM18 KLHL9 RUFY3 TMEM169 RO60 TMEM131L
PGAP1 TRO RBM4B WASF1 TCAF1P1 JAKMIP2 NUDT10 CD24 CLASP2 ZNF260 CRYZL1 PCBP4 KBTBD6 GAD2 CADM1 GDAP1 ST8SIA5 SRP9 ZNF737 MORN4 ZNF708 CLDN16 CCNJ DCX HDAC9
CACFD1 SLITRK1 TUBB CEP170P1 HMGN1 TTC3 REM2 DTD1 PCDHA6 ZC4H2 EXOC5 RSPRY1 LY6H SVBP EID1 CORO1C RAB1A NIPSNAP1 AASDHPPT ENO2 ASCL1 SOX1 PNMA8A XKRYP6 RAD54L2
AFF2 SFTA3 CBX5 GRIA1 SERINC1 FZD3 PCDHA2 AKAP7 CDK5R1 PTBP2 XKRYP3 NGRN ROBO1 ACTG1 HTATSF1 UBE2D1 TSG101 DPYSL4 LUC7L ZNF138 TUBAP2 ZNF254 VBP1 HSBP1 EPHA3
BEND5 RUFY2 H3-3A TMEM198 ATCAY MARCHF5 TMSB15B ZNF512 KLF7 SNX4 LRRC49 PTP4A1 PAPSS1 ARL2BP CCDC112 POU3F3 ZNF91 ZNF627 TIA1 ITFG1 DCLK2 ZFAND6 ACTR1A BEX4 MAGED2
ST18 ACTG1P11 ACTG1P2 BEX1 OAZ2 METAP1D MPPED2 ST7 CCDC88A EIF4EP2 TSC22D1 MYADML SRSF1P1 PDIK1L HCRT NARF DLL3 RUNX1T1 MTRNR2L12 EIF4G2 CSRNP3 ING4 SVOP PHF21B NSG1
TRIM2 TRAPPC13P1 TOX RASD1 MAGEH1 HNRNPK MPP2 DCAKD ZNF248 HS3ST6 NUP93 TULP4 HSF2 PCDHGB4 PXYLP1 MBIP GPHN ELOVL4 TAF7 HSD11B1L SNTG1 CAPRIN1 FBXO21 PSPHP1 DCTN3
KIFAP3 RBBP4P1 RTL8C RAB3A ZNF253 SKA2 RUSC2 ZKSCAN1 GRIA4 GPR19 ENAH CELF3 TCEAL7 PHF6 MOB4 GABRA2 OLA1 ZNF74 ZNF606 ATP6V0E2 DRAXIN SNRPEP5 KIDINS220 CHD7 PAIP2
